Organism: Sus scrofa
Source: Gene Ontology annotations
Aspect: biological process
Evidence codes: IBA biological aspect of ancestor; IEA electronic annotation

Genes annotated directly (6):
- DDX52 (DExD-box helicase 52): involved in, IEA; IBA
- NOL11 (nucleolar protein 11): involved in, IEA; IBA
- NOL7 (nucleolar protein 7): involved in, IEA
- RIOK1 (RIO kinase 1): involved in, IBA; IEA
- RIOK3 (RIO kinase 3): involved in, IBA; IEA
- UTP4 (UTP4 small subunit processome component): involved in, IEA

Genes annotated directly: involved in, IBA (9):
- A0A287AJR4
- A0A4X1TRA8
- RPS28 (ribosomal protein S28)
- TRMT112 (tRNA methyltransferase activator subunit 11-2)
- SRFBP1 (serum response factor binding protein 1)
- WDR3 (WD repeat domain 3)
- NOB1 (NIN1 (RPN12) binding protein 1 homolog)
- RPS19 (ribosomal protein S19)
- NOP14 (NOP14 nucleolar protein)

Further genes annotated to more specific terms (38):
- NOC4L (nucleolar complex associated 4 homolog)
- KRI1 (KRI1 homolog)
- UTP3 (UTP3 small subunit processome component)
- RRP36 (ribosomal RNA processing 36)
- AATF (apoptosis antagonizing transcription factor)
- F1SUY3
- RPS16 (ribosomal protein S16)
- HEATR1 (HEAT repeat containing 1)
- UTP20 (UTP20 small subunit processome component)
- BMS1 (BMS1 ribosome biogenesis factor)
- SLX9 (SLX9 ribosome biogenesis factor)
- UTP18 (UTP18 small subunit processome component)
- RPS21 (ribosomal protein S21)
- UTP23 (UTP23 small subunit processome component)
- TBL3 (transducin beta like 3)
- TSR2
- PWP2 (PWP2 small subunit processome component)
- FCF1 (FCF1 rRNA-processing protein)
- TSR1
- RRP9 (ribosomal RNA processing 9, U3 small nucleolar RNA binding protein)
- ABT1 (activator of basal transcription 1)
- POP1 (POP1 homolog, ribonuclease P/MRP subunit)
- UTP25 (UTP25 small subunit processome component)
- PDCD11 (programmed cell death 11)
- DHX37 (DEAH-box helicase 37)
- A0A8D1HCE4
- A0A8W4FJS7
- NOP9 (NOP9 nucleolar protein)
- WDR46 (WD repeat domain 46)
- RRS1 (ribosome biogenesis regulator 1 homolog)
- UTP6 (UTP6 small subunit processome component)
- NAT10 (N-acetyltransferase 10)
- A0A287ARH8
- NOL10 (nucleolar protein 10)
- NGDN (neuroguidin)
- DCAF13 (DDB1 and CUL4 associated factor 13)
- WDR43 (WD repeat domain 43)
- RPS13 (ribosomal protein S13)

GO term: maturation of SSU-rRNA
Any process involved in the maturation of a precursor Small SubUnit (SSU) ribosomal RNA (rRNA) molecule into a mature SSU-rRNA molecule.
Identifier: GO:0030490
Synonyms: SSU-rRNA maturation
Parent terms: is a rRNA processing; part of ribosomal small subunit biogenesis
Child terms with annotated genes: maturation of SSU-rRNA from tricistronic rRNA transcript (SSU-rRNA, 5.8S rRNA, LSU-rRNA) (38); rRNA acetylation involved in maturation of SSU-rRNA (1)
